# Rotator Cuff

Organism: Homo sapiens
Source: Enrichr library PhenGenI Association 2021
Set type: genes mapped to variants associated with a trait
Resource: https://www.ncbi.nlm.nih.gov/gap/phegeni

Genes (150):
ABCA13, ADGRL4, AGTPBP1, ANKRD36, ANKRD42, ANLN, ARHGEF3, ATP10A, ATP6V1G1P7, CAMK1G, CAMK2D, CAMTA1, CAPN13, CASC17, CASP3P1, CCBE1, CCDC71L, CCDC88C, CHN2, CHRM3, CLIC4P1, COL23A1, COLEC12, CPEB3, CRYGB,
CTH, CYFIP1, DHRS7C, DIO1, DPP6, E2F7, ENTREP2, EVA1A, FAM169BP, FAM174A, FAM178B, FCRL1, FGF18, FLJ31662, GAPDHP21, GAS1, GRM8, HNRNPA3P1, HSP90AB2P, IFTAP, IGF1R, IQGAP2, ITGA6, KCNT2, LINC01122,
LINC01152, LINC01242, LINC01250, LINC01533, LINC01550, LINC02914, LMNTD1, LOC100507443, LOC102723673, LOC102724080, LOC728095, MALRD1, MARCHF5, MARK2P9, MB21D2, ME2P1, MIR205, MIR4418, MIR5192, MIR548AD, MRPL50P1, MYT1L-AS1, NAMPT, NAV3, OR4K13,
OSBPL9, PCBP3, PCDHA1, PCDHA10, PCDHA11, PCDHA12, PCDHA13, PCDHA2, PCDHA3, PCDHA4, PCDHA5, PCDHA6, PCDHA7, PCDHA8, PCDHA9, PCDHAC1, PCDHAC2, PCDHB2, PCDHB3, PDGFRL, PDK1, PINX1, PKN1, PRF1, PRR16,
PSMC1P8, PTPRD, RBMS3-AS2, RNA5SP156, RNA5SP472, RPL21P36, RPL23AP44, RPL23P3, RPL34P25, RPL35AP22, RPL37P7, RPL39P27, RPL7AP13, RPL7AP56, RPL7P40, RPL7P45, RPLP0P1, RPS6P13, RPSAP49, SLC19A1, SLC25A5P2, SLC7A2, SLIT3, SMIM23, SMLR1,
SNORA70C, SORCS1, SOX5, SPATA31C2, ST8SIA4, STRA6, SUMO2P2, TCP1P3, TENM4, TGFBR2, THOC1, THSD7A, TMEM17, TMEM200A, TTLL11, UBE2WP1, UNC13C, UQCRHP3, USP43, VEZF1P1, YIPF1, YY1P1, ZBTB40, ZNF32-AS2, ZWINT
